Organism: Rattus norvegicus
Source: Rat Genome Database disease ontology annotations
Evidence codes: ISO sequence orthology

Genes annotated directly (1):
- Hells (helicase, lymphoid specific): ISO from OMIM; ISO from ClinVar PMID:25741868

Disease: immunodeficiency-centromeric instability-facial anomalies syndrome 4
An immunodeficiency-centromeric instability-facial anomalies syndrome characterized by autosomal recessive inheritance, recurrent infections in childhood and variable dysmorphic facial features that has material basis in homozygous or compound heterozygous mutation in the HELLS gene on chromosome 10q23.
Identifier: DOID:0090011
Synonyms: HELLS-RELATED CONDITION; ICF4; ICF syndrome 4
Parent terms: is a immunodeficiency-centromeric instability-facial anomalies syndrome
